SPI1 (Spi-1 proto-oncogene)
Homo sapiens, ChEA3 tissue library, adipose

Content: genes co-expressed with the factor in samples of this tissue

Co-expressed genes (300):
TYROBP ZMYND15 FERMT3 STX4 BATF ABI3 TNFRSF1B SLC37A1 SLC15A3 KCNAB2 GFRA2 CFAP61 MAP7D1 TMIGD3 TMEM176B LILRB2 SIPA1 HCK MTMR14 PARVG EIF1 MACROH2A1 TFEB LILRB4 FOLR2
VASP KIF17 MAP3K3 TNNT3 ALDH3A1 ARHGAP4 CD14 P2RY2 PLCB2 NLRP6 RAP1A IRF5 ADAMDEC1 FMNL1 DPEP2 SDCBP RHOA TCN1 TESC MPP1 RHPN1 GABRD NFAM1 TSKS MPO
FCN3 RBM11 HAAO GFRA3 RPL28 ADAM15 RP3-369A17.6 SH2D2A RNF183 RPS16 GAL3ST1 ITGB2 CTD-2026G22.1 PTPN5 WFDC9 C6orf118 MYO7A RP11-169K16.8 SPEM1 INPP5D VWA2 LY86 PYDC1 EPX RP5-874C20.8
AC002985.3 CPSF4L CCDC88B EBF4 ANXA11 EVL MROH2B RHBDF2 NCF2 LYLDT1 KRT17P5 LYPD3 TTLL10 PIK3R5 NT5C3AP1 CCNP LILRB5 LRRC25 MAEL RP11-1365D11.1 ZIM2 GYPA C8G AQP7P3 ART5
REM1 LSP1 PRAM1 BST2 APOBEC3H ARHGDIB RASAL1 VAMP8 TRPC3 PLB1 ARPC4-TTLL3 CATSPER3 RBAK-RBAKDN IL34 SLC26A11 SPMIP6 ABLIM2 YBX3 HK3 ARHGAP45 AOAH CD1D CCR1 TRPM2 RASGRP4
CXCL13 PTPRO CYTH4 DBNL KHK C1QB PRRG2 CD4 AKAP8 CD177 SH2D4B EWSR1 ATP6V0C PSME1 PELI1 DOK3 SLC8A3 PMF1-BGLAP NCF4 C1QC CRACDL RP11-793H13.10 YWHABP2 LMTK1 CD81
SPEF1 LAT2 MCOLN1 ACP5 LILRB3 ZDHHC1 RHOC BMX CSF1R SMIM5 AC008074.1 RGS14 CEACAM5 CFAP65 FCER1G MIR1199 IGLV8-61 LY75-CD302 TBATA PARD6A RASAL3 CASC3 SYS1-DBNDD2 FGD2 PLEKHA4
CHURC1-FNTB CD163 DHX40P1 WAS FES AIRE CORO7 LOC102724594 RIBC1 DBNDD2 GRK2 MYO1F CD300A DCAF15 MYH9 TCIRG1 APOC3 SKOR1 CANX NRROS CIRBP C3AR1 SLC7A7 SIRPB2 PADI4
ARHGEF1 CD37 OXER1 NFKBID WBP2 CTSH ZNF833P ARRB2 RNF130 FGR CD79B GMDS CD244 PKIG SLC29A3 RALBP1 CD300C MYOZ1 CTDSP1 CRIP2 NPL AC074141.1 SCNN1G NRAP DLGAP3
TMEM219 SAXO4 LILRA1 PRPH S100A9 CLASRP MAN2B1 PTPRN2 TLE5 PCGF2 CCDC61 GGT5 ITGAX RAB3IL1 GRIK5 VAV1 MST1R NOS3 INMT-MINDY4 GATA2 SPRY2 IL12RB2 PDE9A SLC2A8 GLT1D1
IFI30 LILRA6 ITGB4 TNFAIP2 AC002310.11 TPP1 SCN1B SOX13 FMNL3 S100A6 KAT5 IFFO1 JPH1 MAP3K11 HSPA6 NBEAL2 CFAP57 KCNQ4 TLE6 PILRA MYL6 TDRD10 PLBD1 PSTPIP1 C5AR1
SIRPB1 LAPTM5 SGF29 RENBP C1QA TSPAN1 SLC6A2 RSPO2 TMEM71 TRIM8 ABC12-47964100C23.1 RNF122 VIL1 HCST TREM2 PEX14 TNFRSF11A SAFB ADAMTSL2 ALOX5 CCDC159 ILKAP CD180 JUP IFI27
